Gene set: PMC5715348-CAS-108-2503-s003.xlsx-Sheet1-Table S1 All Identified Transcripts In Pol Ι Down-Regulation KYSE-150 Cells
Species: Homo sapiens
Database: Enrichr library Rummagene signatures
Study: PMC5715348
Set type: gene sets mined from supplementary tables of open-access papers
Resource: https://rummagene.com/

Labelled down (731):
H4C6, INSIG1, ELFN2, GASK1B, ZNF704, TK1, KIAA0513, TMEM107, VWA1, ZBED6, CFH, GADD45GIP1, SYK, AASDHPPT, CYB5D2, AKR1C3, CISD3, HINT2, MAGOH, ZIC5, VSNL1, MMD, WHR1, H4C1, BEND6,
ETS1, LSM7, HMGN2, IFIT2, SERPINF1, ACSS2, NDUFB3, NTAN1, NEURL1, PCBD1, PPP4C, ZNF281, CTSD, ANTXR2, TRIM56, KMO, RPL37A, CTH, RANBP1, HIVEP1, H2AC4, HSPB1, SDSL, RRM2, AMIGO2,
ZNHIT1, SVBP, AKR7L, SLC43A2, GGT2P, GAS2L3, H4C8, LYPD3, CHCHD2, GLO1, POF1B, DUSP6, ANKRD2, PMAIP1, UBL7, ALPP, TM2D3, DDT, SGF29, CKLF, TMEM35B, AKR1C2, SERF2, BMPR1B, TREX1,
STC2, BLTP1, RNMT, GNG10, HOXA7, TIMM23, MAP2K2, SEMA3F, HBEGF, SLX4IP, SAP18, IL1RN, ALDH3B1, RIMS2, MTCL2, USE1, CCDC167, KRT6A, ZDHHC11B, NDUFB2, DDTL, GPRC5C, ARHGAP29, COL16A1, TIMM10,
ZNG1E, REL, VLDLR, ALKBH7, SCNM1, HLA-DQB1, SWI5, PHLDA1, WNK4, FAHD2A, ZBTB10, MYBL1, SNRPF, STK4, IL22RA1, CCDC92, PSMB8, SWSAP1, SLC9A9, TRIM33, CCDC186, PLBD1, H2AC8, AEN, GBP1,
HLA-DQB2, IL31RA, CYP1A1, MRPL50, TNFAIP2, AOC2, MB21D2, ERMAP, KRT17, RIDA, CREB3L2, TRIML2, MARCKSL1, TIMM23B, KRT4, TOR2A, PLCB4, DYNLL1, TOMM40, LPAR5, POLR2H, HMBS, ETV5, HMGCS1, DYNLRB1,
EPB41L2, SRSF7, B3GALT4, MIEN1, DSE, VPS13A, ONECUT2, LYPD1, KNL1, AGPAT5, COX7B, CDC14A, ABCG2, NDUFV2, H4C5, PDE2A, TNC, STYXL1, LAGE3, PALLD, CLIP2, FAM234A, MR1, TET2, EVI5,
GTF2A2, BOD1L1, FAM107B, ASF1B, SLC1A4, U2AF1, TRIAP1, TNFSF10, NME1, COMMD6, NDUFS5, PTGES, PDIA4, NDUFB1, TPRG1L, NFAT5, TAB3, UBA7, ANAPC11, RALGPS2, SLC52A3, CZIB, GGTLC1, PXK, TEKTIP1,
BOLA2, SLC39A10, ISG20, KRT16, THYN1, FIS1, OVCA2, CALR, LYPD6B, HRK, ANKRD11, HINT1, RPS26P11, CBR1, SS18L2, SOX9, PKHD1, IL1A, PALMD, BOLA2B, SACK1A, MDK, RAB26, ATP5IF1, NDUFS3,
MAGEB4, ABTB2, KRTCAP2, DKK3, SPRED1, H4C12, SSBP1, RPS27A, RHOG, ARHGEF12, ARHGEF28, EMG1, SH3TC2, COG3, TMEM179B, HMGCR, MRPL17, FST, NAGPA, KSR2, H4C16, MGST2, SCARA3, OSBP2, CYC1,
SH3KBP1, ARL5B, TXN, CASP1, TTLL1, MRPL51, HOXB4, ADRB2, FNDC3A, GGT6, SRGAP1, IGSF9B, ORMDL2, ACP5, UBA52, ATP5F1E, GGTLC2, APLN, TMEM54, SH2B3, KCNB2, ABHD14A, SH2D5, ALDH3A1, CCND2,
MYL6, THBD, COX17, INHBA, FAHD2B, DGCR6L, ZCCHC24, LSM10, CASP14, SSBP2, PLSCR1, TGFA, KMT2C, ZSWIM5, TTBK2, H4C11, JPT1, CCDC127, ZBTB18, SERTAD4, XYLT1, DPCD, ERMARD, KIAA0586, UBL5,
ITPR1, MAGEB1, KEAP1, RABL2B, SPRYD4, FAM185A, MAP4K3, OST4, DLC1, SERF1B, SOX15, KDM7A, TET3, EDAR, CTSV, SLC60A1, BTF3, MAGEB2, ADM2, PIH1D1, ST6GALNAC5, LOXL4, DDOST, DGCR6, GSKIP,
EBP, EMC6, ATP5F1EP2, PRKAR1B, RUMY3, ZNG1A, KCNAB3, PLXDC2, TIMM8B, MATN2, KRT5, TPRN, THEM6, HSBP1L1, PIR, H4C13, DHRS4L1, TIGAR, KDM6A, STON1-GTF2A1L, ATRAID, CATSPER1, NPL, H4C15, ARID4A,
AGTRAP, RPS26, PHLDB2, TM7SF2, IDH3G, MRPL38, KMT2A, GGTLC3, PRELID2, RUMY1, PTTG2, GJB5, GPNMB, FANK1, ST3GAL1, PINX1, SBNO1, MTF1, FGFR3, UTRN, MRPL46, RAB32, KIF17, SNRPD2, AKR7A3,
MAML2, POLR2F, E2F3, H4C2, LAMTOR4, SQLE, RNF181, NOP10, PDE5A, HDAC9, CTSA, CYP24A1, IL6ST, GJB3, ATP5MK, PSMA3, COX6C, PPIB, DRAP1, LYST, WDR83OS, ZNF333, NEIL1, RUMY4, GRIN2C,
EPAS1, H4C3, IGFN1, MMP12, ZNRD2, MRPS26, GTF2H5, SYT16, NDUFA1, EXO5, PSMB4, ALPI, CCDC9B, FAM229B, FAM162A, FDFT1, TPI1, SHFL, SACS, ATP5PO, CXCL16, NDUFAF3, RABL2A, H2BC13, EDF1,
NDUFAF5, ZNF764, MRPL27, ZNG1F, SERPINB7, SELENOP, KRT86, MACF1, RRM2B, UQCR10, ABL2, ATP2C2, ZNF830, CALML3, USP46, GLB1L, FN1, GBA1, BCL11A, MRPS22, POLI, MRPL53, RELCH, ITGB6, AKR1C1,
NDUFA2, ADPGK, RUMY2, TBC1D7, GJA1, BACH2, NMB, H4C14, GON7, HPF1, MRPL20, GBP2, EEA1, LAMTOR5, MAN1B1, SCEL, SLC7A11, ERGIC3, SLC25A10, MXD1, H4C9, UQCRQ, NDUFAB1, RPP25L, LBR,
AGR2, HSPA2, ELL2, COA3, BAIAP2L2, ANKRD39, TMEM258, BORCS8, GET1, TAF10, SCD, BTBD6, RASGRF1, AGMAT, TSPAN5, KMT2D, CALB1, H4C4, ATP5MC1, PSMC5, NDUFB8, AMZ2, MTHFD2, PITPNA, SOD1,
AHRR, PRDX1, ATP6V0D1, BSCL2, COX6B1, POLR2L, NDUFAF8, KRT14, PPP5C, MRPL39, FXYD3, ASPHD2, PFDN6, TGFBI, RNASEK, DENND11, BMP7, SLC38A1, RAB4A, PPP1R14B, DHRS4, ERH, BACH1, ADPRHL1, PIKFYVE,
TRIM8, KLK10, RPS25, BBLN, SLC25A27, FSD1L, MTRES1, TAF9, SOCS6, AKR1C4, ZNF136, UBR4, RASSF6, SPATA13, HNRNPAB, ALPG, SERF1A, NDUFS6, MICAL2, ETV4, OAS1, SH3PXD2B, CENPM, KRT13, MMP10,
GBP5, SPRY4, NUTF2, TAPBPL, TRAPPC1, ELK3, MYDGF, CALB2, SDR39U1, MCM6, NDUFA6, APPL1, AKR7A2, AP1AR, ATP5ME, BIN1, ZBTB21, ZDHHC11, TMEM208, CHCHD2P9, MGA, DPF2, KCND1, RPS17, EXPH5,
AKAP6, SMARCD3, SGPL1, FUNDC1, CSTB, MARCHF4, ZNG1B, ATP6V0C, KLK5, MMP1, CTSL, HAS3, OSBPL6, TMEM270, TPRG1, ZFP1, TMEM223, MAP3K9, MRPS34, ZNF280C, MINDY2, IMPA2, PAIP1, VPS29, CFI,
P2RX4, CRELD2, MRPS12, TJP1, SPOCD1, APAF1, OGT, MTMR6, TRIM2, ESCO1, SDHAF2, STON1, RHOBTB2, VPS13C, AFAP1L1, FLRT3, REEP2, ZNF516, SOX2, H2BC5, ACTA2, MRPL57, CLCN5, CAPN6, ZKSCAN8,
MMP13, RPL37AP8, BIRC3, TRPM2, PCOLCE2, SMC5, NOS1AP, NDUFA3, SSH1, RFFL, TXNDC17, MISP, PRCD, CNPY2, GGT1, CASP6, PDCD6, DOP1A, MRPL34, AAMDC, COPS9, DOK4, MIDEAS, XBP1, GBP3,
MED18, MC1R, CISH, ATP5PB, UGCG, TMEM14A, SESN3, ALDOC, EFS, CHML, ANKRD37, UROS, TCTN2, KRT6C, PCLAF, ZNG1C, COXFA4, SLC35B1, NHSL1, MSRB2, SPTBN5, IRAK2, RPL34, BAG3, SHROOM1,
ATP10D, ZFHX3, PTTG1, EXOSC4, CRABP2, SNRPD3, ZBTB11, XDH, CDK15, TRAPPC2L, CEP120, SPACA9, PSAT1, DGKH, BCKDK, TRPS1, NHS, CD9, NAALADL2, SYT17, EBNA1BP2, KRT80, PRXL2A, NDUFB11, PYCR3,
GGT3P, CLIC4, ALG5, CENPV, NCAN, DLL1, RABAC1, MRPS21, FGF2, RPS15A, PFKFB2, BCL7C, PPCDC, CREB5, OBSCN, NDUFB4, PLPP1, KRT6B, ENC1, PTTG3P, CTSB, DOCK9, SMPDL3B, DNAJC12, SRM,
CTF1, DUSP4, IFI44, RPS20, DHRS4L2, ECHS1
